Charcot-Marie-Tooth disease axonal type 2L
Homo sapiens, GenCC gene-disease validity submissions

Identifier: MONDO:0012096

Genes (1):
- HSPB8 (heat shock protein family B (small) member 8): strong (autosomal dominant, Labcorp Genetics (formerly Invitae)) PMID:8817349 PMID:15021985; supportive (autosomal dominant, Orphanet) PMID:20301462; strong (autosomal dominant, PanelApp Australia) PMID:15122253 PMID:26718575
